Centurio senex: curated Gene Ontology annotations
Source: UniProt-GOA
Evidence codes: ISS sequence or structural similarity

mitochondrial inner membrane (cellular component, GO:0005743)
- MT-CYB (Cytochrome b): located in, ISS
